SNAP receptor activity
Dictyostelium discoideum, Gene Ontology annotations

Acting as a marker to identify a membrane and interacting selectively with one or more SNAREs on another membrane to mediate membrane fusion.

Identifier: GO:0005484
Synonyms: SNARE
Parent terms: is a protein-macromolecule adaptor activity; part of fusogenic activity
Aspect: molecular function
Evidence codes: IBA biological aspect of ancestor; IEA electronic annotation

Genes annotated directly (1):
- DDB_G0267590 (GRAM domain-containing protein): enables, IEA

Genes annotated directly: enables, IEA; IBA (9):
- DDB_G0285365 (hypothetical protein)
- DDB_G0268452 (v-SNARE family protein)
- sec20 (sec20 family protein)
- syn16B (t-SNARE family protein)
- syn1B (t-SNARE family protein)
- DDB_G0269942 (hypothetical protein)
- syn7A (syntaxin 7)
- syn1A (t-SNARE family protein)
- syn16A (t-SNARE family protein)

Genes annotated directly: enables, IBA (18):
- DDB_G0275765 (hypothetical protein)
- DDB_G0279731 (hypothetical protein)
- DDB_G0281429 (hypothetical protein)
- DDB_G0283011 (hypothetical protein)
- DDB_G0283831 (hypothetical protein)
- DDB_G0286811 (hypothetical protein)
- DDB_G0293712 (longin domain-containing protein)
- sybA (synaptobrevin domain-containing protein)
- sybB (synaptobrevin domain-containing protein)
- syn10 (hypothetical protein)
- syn5 (t-SNARE family protein)
- syn7B (hypothetical protein)
- syn8B (hypothetical protein)
- vamp7A (longin domain-containing protein)
- vamp7B (longin domain-containing protein)
- vti1A (v-SNARE family protein)
- vti1B (hypothetical protein)
- ykt6 (longin domain-containing protein)
